# Tbx3 (T-box 3) (part 4 of 4)

Organism: Mus musculus
Source: TFLink, small- and large-scale evidence

Targets, continued:
Hdc Triml2 Actrt3 Pld6 Epc1 Cgref1 Them4 Cdc37 Slc35g1 Zzef1 Tmem168 Styx Tmem260 Saxo6 Ttc16 Sec23ip Tmem101 Prdm11 Rbmxl2 9930022D16Rik Echdc3 Atrip Fcgr1 Kcnj1 Itgb3bp
Pnma8a St7 Mars2 Xkr8 Cdpf1 Ezh1 Bik Fancl Ccdc78 Tmed7 Dnajc2 Vmp1 Actb Pef1 Fabp5 Dnd1 Reep1 Ddx11 Smyd1 Snrpb2 Pou5f1 Snx13 Gal3st1 Mt3 Pcp4l1
Iqcf3 Mocs1 Ppm1j Adamts14 Pacrg Opa3 Anpep Ins2 Brf1 Gnat1 Wfdc8 Slc12a7 Rab21 Cebpz Dnpep Slpi Aacs Tcf12 Arxes1 Ccdc66 Megf6 Zbtb10 Emc4 Zfp612 Taf8
Gm28778 Mmp2 Mycl Cyth3 Gm27027 Tmem62 Chst5 Clcnka Dysf Commd1 Haus6 Kdelr2 Ptbp3 Ccng1 Lins1 Vps11 Grin2a Spryd7 Emc3 Myrf Stxbp5l Rnf149 Spaca1 Gsg1l2 Jph4
H1f2 Syt7 Klk1b22 Lnx2 Ramp2 Adam9 Ucp3 C1ra Pi16 Lzts1 Slk Tspear Col6a3 Fut4 Adm2 Vmn1r4 Sertm1 2310033P09Rik Ankrd10 Nkx1-2 Gm10190 Phf3 Mest Pyroxd2 Ndufs8
Sorbs2 Ankrd1 Ccz1 Kndc1 Nfya Prune1 Atp5pd Adamts8 Selplg Zfp512 Acot7 Slc35a3 Cst12 Itpka Lrrtm1 Or4c10 Ppil3 Clstn3 Asic4 Upk3bl Cldn1 Mblac1 Cish Evx2 Srebf1
Gng7 Lhx2 Rcsd1 Tmem178 Lmbrd2 Stk39 Ptpn1 Vsx2 Dgat1 Alg11 Mgst2 Etv4 Rab2b Aqp8 Ift81 Susd1 Slco4a1 Dph5 Gpsm1 Ttn Rxfp4 Mrps27 Pecr Sik3 Rfwd3
Sntb1 Hormad1 Commd9 Zfp641 Ankrd26 Timm17a Slc7a4 Dtx2 Fat1 Pkd1l1 Cep192 Zfp101 Col17a1 Tpr Eif2d Samd7 Nin Inhbe Glmn Proser2 Fblim1 Setx Guca2a Adgra3 Gykl1
Gm10113 Elapor1 Sox11 Ptger3 Plxnb2 Fip1l1 Acad12 Synj1 Bola1 Bpifb5 Ism2 Aym1 Gorasp1 Tmem119 Usp32 Parp2 Htatsf1 Syne2 Spsb3 Rcn1 Zbbx Sowahd Kctd15 Jhy Dhcr7
Ugp2 9130008F23Rik A930003A15Rik Lnx1 Supt16 Avpr2 Sppl2a Pygl Rnf112 Adh6a Aldh1a7 Lipc Gpc2 Foxo4 Usp48 Dnah17 Ocm Snx10 Hfm1 Cped1 Zmiz1 Hsf1 Impact Faiml Zfand5
Gabrb1 Cops7a Tha1 Lmnb1 Cntn2 Slc8a2 Ccnjl Pla2g10 Srsf9 Prss39 Spata18 Ap1g1 Ctps1 Ms4a10 Cdk5r1 Gfod1 Phc3 Epb41l1 Gtf3c1 Or2t43 Lsm10 Mrtfb Sema4a Cdc34 Serpinb6d
Acp3 Dcaf12l2 Pvalb Cmtr1 Gramd1c Dipk2a Foxp1 Prkcd Cd63 Grsf1 Chrdl2 A930004D18Rik Scamp2 Psmb1 Zim1 Cd5 Sfrp4 Shisal2b Saxo4 Dcaf5 Nme2 Tmem53 Id3 P2ry6 Map3k5
Uggt2 Ss18l2 Kiaa0100 Gsx1 Ankrd40 Sgip1 Mapkapk2 Tlnrd1 Zfp773 Cxcl14 Rsbn1l Mgat4a Mtco1 Cct3 Prkar2a Celf1 Itgb4 Nme9 Nub1 Pgpep1l Herpud1 Tmem132d Themis2 Lrrc8a Arhgap21
Pgls Them5 Rprd1b Tmem205 Csf2ra Pierce2 Smarca4 Piezo2 Edc3 Las1l Ca7 Eps8l1 L3mbtl2 Metrnl Atad5 Dedd Trim27 Ptpn6 Zbtb21 Chkb Prr3 Pcyox1 Or52s19 Nudt21 Rab3gap2
Cby1 Tmem203 Tubb2a Cckar Fam169a Zfas1 Usp16 Scmh1 Pinx1 Cd79b Camk2n1 Ankrd24 Fmn1 Nek11 U2surp Lcat Ercc8 Ccndbp1 Oxct2a Lce1d Anks4b Gid4 Gm10718 Cyb5r4 Zfp583
Zbtb47 Plxna3 Asap2 Rogdi Plcxd2 Junb Prim2 Gpr62 Rnf123 Sgk3 Dlx2 Cdc50a Mpv17 Sdc1 Igfbpl1 Mob3a Nkain3 Smim43 Acta1 F10 Camkmt Fbxw7 Afap1l1 Slc30a5 Pacc1
Lmo1 Meig1 Npy Eif3b Usp15 Cutc Tmprss12 Il6 Zbtb37 Nme6 Unk Gins3 Sbno2 Neu3 Tfpt Pdgfra Ndfip1 Ahcy Prr18 Tfb2m Lhpp Smurf1 Tmtc1 Abcb10 Olfm3
Szt2 Ulbp3 Ccdc158 Rnf6 Tex53 Cmbl Rnf185 Cimap2 Tmem35b Ppp1cb Mapk8ip3 Apex1 Cep152 Esyt2 Ube2s Lims1 Aqp11 Dio2 Cmc2 Vwce Rbms3 Sp140l2 Arhgap35 Cep41 Srsf6
Eed Apbb2 Erlin1 Trpm1 Ccdc171 Ryr1 Foxf1 Ube3d Dpys Tmx1 Zc2hc1c Ptk2b F8 Gm10840 Kiss1r Rnh1 Nlrc5 Col2a1 Mybpc2 Stxbp5 Ccl20 Rbfox2 Pink1 Arid5a Cfap210
Ankrd34b Drc1 Bmp8b Dennd5a Wnt1 Muc15 Aox3 Lsm1 Senp3 Thsd1 Crtc1 Prpf3 Slc25a25 C1qtnf12 Spin2c Zbtb9 Elavl4 Rpap3 Dzank1 Cd59a Cd200 BC049762 1700020N01Rik Wdr73 Slc27a1
Abl1 Tac1 Dhx29 Prpf39 Tdrp Trim30a Ddx3x Minar1 Smco1 Mier1 Cby2 Slc17a9 Taf6l Mapk6 Nisch Tmem183a Unc13c Wasf2 H1f9 Pfkp Gna15 Letmd1 Rpl37a Snap29 Prss16
Kyat3 B3gnt5 Rbm34 Tm9sf3 Lin37 Ddx10 Klhl35 Adra1d Zfp148 Smu1 Calb2 Steap2 Scn8a Hoxa7 Sarnp Ppp1r16b Fkbp6 Sh2b3 Mfsd1 Abca12 Zscan25 Yipf2 Nudt19 Tmem43 Stox1
Tnfrsf25 Vamp2 Adam17 Smpdl3a Mapk7 Rad23b Sh3yl1 Dhps Cdyl2 Tmem14c 2610008E11Rik Helt Polr2e Gcnt2 Sack1d Mcrip1 Ttpa Tdpoz4 Pdx1 Frmpd4 Atf2 Layn Slamf6 Bin1 Zfpl1
Haus2 Dusp19 Tuft1 Foxd2 Tex19.1 Gm3667 Tbr1 Usp49 Ptprt Styxl1 Schip1 Agtr1b Mdc1 Akap13 Selenbp2 Defa35 Nhs Slc7a10 Nck2 Wdfy4 Prrc2c Champ1 Polr2a Nod1 Grhl1
Sephs1 Wdr37 Tex26 Dctd Cul5 Tnfrsf19 Rnf186 Nphp1 Rdh14 Atp5pf Jam3 Spata46 Pgp Zfp51 Hibch Rnf157 Tmem167b Rab11fip5 Vwa3a Mthfd2l Ifi213 Riok1 Cimap1c Zfp821 Nxnl2
Cyp17a1 Mmp28 Tmem60 Fbxo21 Krtap10-27 Sptbn1 Zfand2a Tafa2 Naip6 Chmp4b Elovl1 Tef Bcor Pi4ka Commd5 Gas7 Tcerg1 Hivep2 Hpf1 Snrpg Sap30 Pebp1 Ctcfl Vamp1 Prkd3
Zbed4 Ccdc83 Gm266 Tnks2 Rfc5 Zfp653 Lama1 Deaf1 Wdr82 Hoxd3 F2 Usp27x Pttg1ip Taf1d Marveld3 Hbs1l Fgl2 Crtam Zfp36l1 Gjd2 Ccdc59 Gm15517 Insyn2a Gls2 Irgm1
Pde7b Calcr Eeig2 Cmtm2b Ftmt Ghitm Usp29 Wnt11 Rsl1d1 Exog Snx15 Htra2 Adss1 Rhpn2 Myo5c Slc2a6 Gapdh Josd2 Gnat2 Ppp2r5d Tbc1d16 1700018B08Rik Tbx21 Hdgfl1 Arf1
Plekha1 Naa10 Coq2 Fhip2b Tsr2 Nprl3 Atxn2 Usp38 Afg3l2 Insyn1 Fam107b Sparc Nudc Krtcap2 B3gat3 Dnah10 C3 Itpr2 Bsn Cdk7 Mrpl33 Crb2 C2cd4c Ticam2 Ndufs7
Rnf2 Glis2 Cyyr1 Rtl5 Nt5dc3 Adgrl1 Pus3 Micu3 Mkrn1 Uprt Ripk2 Slain2 Mier3 Wars1 Dpep1 Ehbp1 Popdc1 Zdhhc17 Pop1 Cnr2 Brpf3 Rasl10b Epc2 Dut Hgs
Tsc22d4 Snx17 Shisa5 Rap2a Slc35g2 Pex3 Ints12 Zfp820 Otud6b Lsp1 Plpp5 Polr3gl Gtf2a2 Pnpla5 Adamts10 Suz12 Col24a1 Ddhd1 Poli Coa6 Utp15 Ndufb7 Ccdc190 Phtf2 Mrps2
Get4 Thumpd3 Irf2 Krt9 Ly6g Aimp1 Lztfl1 Krt24 Fbxo28 Kif16b Pagr1b Rph3al Med1 Myo5a Gm4861 Pak1ip1 Aig1 Bhlhe23 Obsl1 Ap2s1 Dnajc8 Ccm2 Tekt1 Slc38a7 Kcnq5
Hba-x Sertad4 Srsf10 Gjd3 Cmtm2a Acly Klhdc9 Usp46 Jade2 Nudt5 Uxt Cfap161 Tnfaip3 Lrp11 Chic1 Ncdn Ccdc110 Map3k9 Tmem177 Mei1 Gm21958 Nit2 Akirin1 Epha7 Cx3cl1
Ppp1r12b Matr3 Fbxo40 Psen2 Dcdc2a Agpat5 Rft1 Riox2 Commd1b Sptlc2 Rasa2 Amph Tubg1 Trgv3 Mex3c Cyp2a12 Tigd2 Pcgf5 Lrrc4b Gpr139 Kcnk10 Rspo3 Ap4m1 Ccdc86 Usp18
Nthl1 Lrrc49 Rad52 Rps6ka1 Mtx3 Nr4a3 Tppp Mbd2 Ttll7 Kif20b Gm10715 Lrrc37a Tsg101 Gclm B3gat1 Cdca7 Cox17 1700001J03Rik Cdc16 Taf7 Ppp1r14bl Eml4 Nup62cl Il18r1 Hnrnpr
Eya1 Dusp7 Gfus Ufsp1 Sp7 Vcan Cubn Wdr7 Cdc25b Ehd1 Acyp1 Bloc1s6 F11r Ift57 Gin1 Dnah9 Gulp1 Sema4c Arl16 Pcif1 Oip5 Ptch1 Npsr1 Ceacam1 Prkg1
Myo6 Gm21992 Larp1b Ywhab Wnt7b Psd3 Krtap10-34 Spdye4a Cerk Syne4 Arhgap33 Nudt7 Ntn1 Kif19a Unc45a Mrpl9 Smtnl1 Samd9l Zfp593 Nmral1 Dcun1d5 Armc6 Mast1 Selenoi Htr5a
Igfbp3 Tmem138 Dmrtb1 Angel2 Nrn1 Ntn4 Zfp217 Arrdc5 4930503L19Rik Hmgcl Isoc2a Tc2n Ralgps1 Lmf2 Scnn1b Gm10392 Col5a3 Strap Tor1aip1 Spata1 Mapre1 Selp Htra4 Il3ra Tlcd5
Rerg Cldnd1 Ncs1 Wdr91 Pold1 Eml2 Pccb Kpna3 Traf3ip2 Sorbs3 Gcc2 Chst10 Gabpb2 Igsf9b Tspan32 Gmpr2 Mtmr10 Fkbp1a Dnaaf4 Rcn3 Itga11 Ift27 Gprc5c Slc5a4a Exosc8
Ighv1-67 Rbm39 2900092C05Rik Gpsm2 Hip1r Zfp606 Zfp354a Snrpd1 Cnppd1 Dhrs9 Lemd3 Fam174a Tmed10 Shf Tec Gm10762 Rmp64 Psmg2 Ift22 Serinc3 Arap1 Cnnm2 Gpx7 Kcnma1 Zc3h12c
Sdk1 Krt23 Cacna2d4 Gm9958 Il17rd Lap3 Gldn Cse1l Atp6v0a1 Trim9 Mrc1 Hk3 Hnrnph1 Slc22a16 Mtpap Trib3 Dlst Pth2r Tut7 Fut7 Lmbr1l Abca7 Tada2b Podxl2 Mfap1a
Nmrk1 Zfp277 Pomt2 Ccdc90b Liat1 Ptgdr2 Gm3646 Srcin1 Anxa2r2 Cd72 Bcl2l14 Abhd18 Bclaf1 Tekt2 Il16 Hemgn Wasf1 Gabra1 Zfp607a Polr2l Nat8f2 Kmt2d Pax5 Zfp354b Fnbp4
Slc45a2 D2hgdh Gm10842 Pou6f2 Slc6a3 Naa25 Slc37a4 Mrps24 Plk4 Bdkrb2 Sec23a Cog8 Hdac5 Kif17 Marveld2 Ccnb1ip1 Psap Dmkn Begain Eif6 Esd Or7g18 Chadl Mpdu1 Zc3hav1l
Flrt3 Cuta Lrrc37 Fam8a1 Frmd3 Cnpy1 Itln1 Ubp1 Ucp1 Pex10 Commd2 Fzd6 Dhrs3 Cpe Dusp15 Cntn1 Tcaim En1 Nemp2 Trip12 Zfp516 Iscu Krt76 Gbgt1 Polr3g
Csk Trim24 Cbx5 Prdm16 Ap5b1 Dtwd1 Rps3a1 Scn3b Slc39a5 Cenatac Slc7a7 Pacs1 Hddc3 Rd3 Fndc3c1 Trhr2 Cops8 Eef1b2 Endou Cd247 Tomm40 Hemk2 Nap1l4 Ntmt2 Klf16
Usp43 Dram2 Micu2 Tpsb2 Spaca7 Cct7 Spesp1 Tns3 Odaph Kcnd1 Zfp788 Cd248 Adgrl3 Oas2 Nefh Gpd1l Rasa3 Dmxl2 Ankrd9 Tgfa Yeats4 Tmem117 Cstb Glt8d1 Lrrc42
Ephb1 Agtr1a Tmed6 Rfk Ankle1 Efhc1 Phyh Sar1a Ncf4 Spmip7 Sirt6 Ube2q1 Gata2 Coq5 Zc3h3 Trf Fmnl3 H2ac7 Pcmtd2 Arpc5l Vsig10l2 Ctsa Spart Phb1 Bhlhe41
Tubg2 Ngf Zfp719 Bckdk Pomk Cyp2d40 Acbd6 Rbm4 Ppp1r12c Cxcr4 Col6a6 Zfp366 2900026A02Rik Stxbp2 Galnt4 Zfp830 Pdss1 Mtnr1b Lrrc58 Ash1l Hlf Rps6ka3 Rsph3b Slc16a10 Hnrnpa2b1
Dmc1 Src Dctpp1 Mrgpre Eif3d H3c1 Ppp1r9b Stoml2 Anapc15 Ercc1 Coa5 Eda Or10ad1c Nop14 Fnta Pbx1 Ddrgk1 Mad1l1 Sos1 L3mbtl3 Rasl12 Tm9sf2 Atcay Zbtb16 Ccnd3
4930524J08Rik Arhgap28 Plxnd1 Tmprss5 Acy3 Dock5 Psme3ip1 Tamm41 Epha10 Fbxl9 R3hdm4 Galns Cd44 Hid1 Kcne3 Zdhhc23 Tnfrsf11a Pdgfa Acvr1c Lrrc20 S1pr2 Smoc2 Large1 Dcdc2c Surf6
Spry1 Tmem198b Cndp2 Atg9b Hint2 Aadacl3 Actn2 Uxs1 Tex21 Thyn1 Pfdn5 Sh2b1 Slc25a21 Copa Pcdhgc5 Gm10300 Ak6 Clasrp Pim3 Gatc Gtf2f2 Pycr1 Rpl41 Zfp12 Crygc
Anapc1 Grik2 Adcyap1r1 Zfp748 Hrh2 Wfdc6b Myoz1 Bach1 Gzmk Naalad2 Bms1 Ifna13 Col5a1 Ctdspl2 Arl11 Pld3 Tor1aip2 Tgm1 S100z Nsrp1 Pdik1l Zkscan8 Tmem255b Snx5 Cstf3
Scn3a Atp13a1 Slc75a1 Rpl22 Mobp Cyfip1 Odad2 Atp5if1 Mettl26 Isca1 Map3k21 Socs2 Cars1 Kctd19 Topaz1 Gatad2b Gm42669 Nudt17 Xrcc5 Mix23 Agr2 Rnaset2a Capstert Cks1b Foxa1
Osmr Phf11 Chpf Uap1 Grik5 Tril Wdr53 Zfp109 Cpa6 Pias2 Zfp385a Syngr4 Snap23 Defb19 Synpo Haus1 Amigo2 Insrr Fryl Ino80e Npbwr1 Magt1 Pja2 Tiparp Fam185a
Cela3a Eif4e Slc9b2 Rnf130 Ang Syngap1 Mtfr2 Ido2 Slc25a46 Radil Nnat Appl2 Gpr37 Inpp5d Usp37 Sgms1 Hoxb1 Cadm1 Cnrip1 Ints3 Wnt10b Wwox Adam32 Lrr1 Pfn4
Arhgap19 Pik3c2a Cln6 Cldn9 E2f1 Pibf1 Herpud2 Mnt Nox4 Adgrb3 Slc19a1 Cer1 Higd1c Trappc14 Ndufa2 H60b Qng1 Tmco4 Gjb2 Noc4l Ncaph2 Mybpc1 Fam163a Arl6ip1 G3bp2
Hspb7 Tnpo3 Nkx6-3 Pik3r6 Pak5 Ifitm5 Acvr1b H2bc3 Clec4f Fbxl2 Rpl11 Pcf11 Col25a1 Slc25a14 Map2k4 Cdk5rap3 Chl1 Cpsf6 Coa4 Emp2 Ghdc Abcc12 Hsd17b10 Inf2 Upp1
Itgal Cdca7l Agbl3 Zranb3 Fgf8 BC024139 Xpo6 Fgd5 Col4a2 Atr Cul3 Kptn Klhl14 Zfp524 Cryba4 Agbl2 Defb10 Spns2 Pde4d Oas1c Kcnmb4 Cpxm2 Arrdc2 Abcd3 Pom121l2
Thop1 Stk17b Nectin2 Msh3 Tgfbi Hey2 Col4a3 Cox8a A730071L15Rik Hbegf Aldoart1 Dusp3 Rpgrip1 Tnr Tspan31 Tpi1 Clstn2 Ybx3 Asb17 Entpd6 Lrrc18 Gpr156 Osbpl11 Trex2 Eme2
Cyp4b1 Trim75 Ube2d2b Myod1 Eea1 Arsa A530084C06Rik Emp3 Cldn15 Nudt2 Bicd2 Camk4 Polq Hes6 C130032M10Rik Lrrc72 Ndufa3 Chst13 Smchd1 Dcaf11 Atxn2l Dnah14 Nr1h5 Tceanc2 Pum2
Aqp7 Gnpda2 Rab7 Fry Fbxl6 Pkn1 Csrp1 Mib1 Csn1s2a Washc5 A330017A19Rik Armc2 Pgpep1 Gmds Ch25h Oplah Troap Setdb2 Clock Mdga2 Pnrc1 Tbx6 Entpd1 Dnah7a Asphd2
Pafah1b3 Nuak1 Ctsw Pals2 Zmym6 Tagln3 Galt Prickle2 Cdc27 Sectm1b Fan1 Polb Tle6 Cd300c Slc41a2 Hoxa10 Timm23 Umodl1 Tmem215 Gpat3 Kdm4b Stc2 Phb2 Polr2m Cryzl2
Bmi1 Haus4 Lat2 Barx1 Prex1 Gpc3 Dab1 Gabra2 Ltbp4 Ror2 E4f1 Slc12a5 Krt39 Zpr1 Snx30 Magoh Krt71 Cip2a Pde1b Sesn3 Lrrc56 Speer4e2 Reep3 Nosip Aasdhppt
Cntnap5a Lmf1 Gm815 Zfp280b Ift52 Ccdc74a Klhl40 Smo Cox7b2 Nynrin Nkapd1 Elfn1 Abhd2 Sdr39u1 Zfp950 4930444P10Rik Npr1 Yipf4 Upk1b Lysmd3 Zc3h11a Maip1 Map3k2 Slc13a5 Zfp703
C1qtnf6 Gm11099 Rps13 Prr23a1 Rmnd5a Wdr77 Gstk1 Zmat5 Ddx59 Snw1 Gm29394 Hemk1 Slc38a10 Ubl4a Tia1 Hoxb6 Snrpn Amdhd1 Kdm5c Ankrd33b Sox4 Cactin Arhgap29 Gas1 Ifnar1
Ptpn11 Ttc34 Slc67a2 Lrrn1 Prr5 Adamts7 Ntrk3 Satb2 Sqstm1 Krtap10-4 Cacna2d2 Pacsin2 Ptrh1 Vat1l Sla Grm3 Parp4 Flt3l Sdf2 Eps15 Ptcd1 Maml2 Srd5a1 Sntb2 Elp4
Pwwp2b Mtss1 Senp6 Tmem161b Cntfr Osr1 Ndufaf3 Impdh1 Fam20c Mtarc2 Npw Nlrp14 Zfp729a Ift56 Aaas St7l Gm10720 Hepacam2 Lclat1 Mroh8 Aldh3b1 Eef2 Gm10428 Zdhhc7 Lamtor2
Dicer1 Timeless Trpv5 Cdkn2c Crabp1 Orai1 Sbp Pgk1 Fcrlb Tax1bp1 Cope Alox5 4933428G20Rik Dcn Pank4 Thnsl1 Btbd6 Prrg4 Tfcp2 Atp11c Pnp Tgfbr2 Adcy8 Mrpl34 Pcsk4
Csad Trappc4 Scrn2 Dcp2 Srf Tmem102 Gdf9 Ttc9 Ednra Ldb3 Tor3a Sucla2 Mettl14 Slfn8 Dlec1 Lrwd1 Mtarc1 Lrguk Entpd5 Fam161a Mettl25b Capza1 Erbb4 Calcb Spata19
Camta1 Svil Cyp4x1 Tnpo2 Bag2 Mamld1 Zfp597 Edrf1 Zfp385b Tsen34 Itgb1bp1 Fadd Dpep3 Lsamp Pigb Glt8d2 Rhof Zfp280c Mcm4 Map2k6 Cdon Mctp2 Mdh2 Cdh8 Mrpl44
Trappc6b Spmip6 Trim71 Cxxc4 Coro2b Alkbh8 Tmbim6 Maf Map4 Zfp985 B3galnt1 Nomo1 Ogdhl Epha5 Mrpl51 Pet100 Lgals9 Got1l1 Slc27a5 Stard3 Ddc Amotl1 Hpse2 Il11 BB014433
Pdxp Sec61b Rxylt1 Prox2 Xylt2 Dffa Tfg Cyth2 Mx2 Zfp106 Ambp Sigmar1 Paxbp1 Tmem200b Ccdc187 Col4a1 Mov10 Apoo Lsm14b Antxr1 Necab3 Aff1 Shroom3 Phf20 Tom1
Gm11149 Ly6e Spx Clec16a Qki Mc5r Slc6a9 Mpped2 Arfgap1 Slc16a6 Fancm Serpinf2 Pnpla3 Nsmce4a Rgs17 Chmp7 Nlrp3 Ccdc149 Zdhhc18 Izumo1r Tacc2 Far1 Pag1 Ncapg2 Arg1
Hif3a Zcchc4 Ncoa7 Ndufs3 Zfp622 Pdk1 Ubr3 Rprd1a Zfp975 Ets1 Ubqln5 Slc1a7 Npr2 Entr1 Parp10 Bax Cbfa2t3 Scamp5 Brap Prkag1 Copg1 Agtpbp1 Tiam1 Fbrs Isg20
Evi5l Txndc17 Hspb9 Prcd Trem3 Nfatc2ip Cdca2 Carhsp1 Zfp82 Wdfy2 Rsph9 Akr1b7 Kcnip3 Niban3 Gm1110 Ap5s1 Trp73 Itga8 Sh3gl3 Dock2 Iftap Dync1i1 Bzw2 Clmn Bcar1
Poglut1 Enpp6 H13 C1ql2 Edil3 Alg5 Armc3 Ciao2a Cntnap2 Sptlc1 Osbpl2 Fam43b Iws1 Gm14401 Rgs10 Hsph1 Lrrc61 Nuf2 Fmc1 Prorsd1 Hsp90ab1 Znrd2 Elmod2 Prdm6 Gbp7
Cfap57 Prop1 Strn3 Myo18a Camk2n2 Kif14 Flrt2 Cngb1 Ccna1 Col20a1 Kcnn2 Tanc2 Bloc1s3 Dbil5 Dnase1l2 Nvl Flywch1 Suco Pdia6 Tbc1d25 BC106179 Wiz Tex264 Hsh2d Snca
Gfra1 Zfyve9 Fam91a1 Pnma8b Kif13a Nipsnap3a Synj2 Tmem82 Gpr153 Gsdmd Rnf4 Rbl2 Dnajc17 Chmp2b Dclre1a Kcnip4 Oser1 Prox1 Rtl4 Mlip Srsf11 Cda Etnppl Thoc1 Uso1
Arhgef11 Siae Rangap1 Mybph Pawr Asprv1 Casp14 Sspo Smg9 Tnfrsf23 Mcee Orc1 Oaz1 Gm9925 Hmgxb4 Ctf1 Npat Rnf144a Catsperd Crhbp Rnase2b Nlgn1 Golgb1 Dlg2 Men1
Ccdc102a Repin1 Gm20696 Rnase12 Psg18 Fbxo27 Dhdh Garem1 Mapkbp1 Mta3 Cenpu Dixdc1 Nxn Bckdhb Sgcb Coro1c Ppil6 Tdrd9 Fktn Nacad Wdr59 5730522E02Rik Cd300a Ophn1 Ntrk1
Cmya5 Ttc29 Eif4a1 Eif1 Prss46 6030469F06Rik Gab1 Abcg5 Paip2 Loxhd1 Cep295 Krt7 Plrg1 Utp3 Slc2a10 Mff Agbl5 Pin1 Fzd2 Fem1b U2af1 Cyp4f13 Krt8 Rars1 Mapkapk5
Srd5a3 Otog Sack1b Serpine1 Prr23a2 Pitpnm3 Alas1 Popdc2 Prdm1 Sh3bp5l Tpgs1 Fnbp1l Ackr3 Slc45a3 Tln1 Lgr6 Rims4 Tbc1d30 Btaf1 Map3k6 Galnt3 Epn1 Podn Samd4 Nmbr
Ppp2r2b Spdya Fhad1 Lingo1 Dclre1c Tprn Fam162a Krtap19-4 Wdr13 Bmp7 Nop16 Mthfd1 Lenep Epm2aip1 Phf7 Gabrg3 Rnf166 Spats1 Oprl1 Uqcc4 Tbc1d13 Cldn34c1 Gstm1 Rnf216 Rab4b
Sphk2 Bmp1 Lrrc75a Gbx2 Ift172 Kcnab1 Trak1 Calm2 Ascl4 Oas1f Ccdc34 Pcyox1l Rnf8 Rara Kif2b Larp4 Mcm10 Ankrd13b Fasn Pecam1 Xylt1 Ctif Cab39l Myof Prelid2
Arf4 Gm3336 Arhgap40 Nagk Cd47 Fhdc1 Gng13 Vopp1 Ddx43 Lrp2bp Dmrta2 Ncaph Wipf1 Poll Klhl7 Nobox Nphs2 Npr3 Nol4l Rab5b Cdh3 Lrrc3b Bnip3l Plcg2 Cyp11a1
Chsy3 Resp18 Casq1 Dbf4 Lrriq1 Specc1l Trpv4 Jazf1 L1td1 Dr1 Jag1 Samhd1 Nrtn Sall3 Hcfc1 Gdap1l1 Aco2 Fahd2a Arl8a Slc4a5 Gns Denr Cebpe Ppm1b Zfp831
Plxna2 Rhbdd3 Mcmdc2 Celsr2 Cyren Wwtr1 Ranbp3 Sstr2 Cavin3 Fancb Dis3l2 Gm11627 Fam187b Vcpip1 1110004F10Rik Il12b Plin5 Mycn Ikbkb Fis1 Or4b1b Gzmm Ssr2 Cmklr1 Abcb6
Rtn3 Colgalt1 Ank3 Gm21983 Mcoln3 Nrep Dennd6b Il4ra Dnai1 Cfi Tmem86b Tmem132b Lpgat1 Ift80 Dusp5 Wfdc5 Mzt2 Zdhhc16 Or13a21 Or13p4 Zdhhc25 Abat 1700064H15Rik Zfp663 Ube2a
Hnrnpul1 Eps8l2 Ube2j2 Gas2l1 Lcn5 Il1r2 Sema3e Mrps6 Cox7a2 Numbl Arf6 Catsperb Coa7 Ctbp1 Fabp9 Scd2 Myo7a Ywhaq Adamts16 Cenpw Ripply3 Zeb1 Zbtb3 Fbxo15 Nrgn
Ptcd2 Kdg4 Npy2r Vwa5b2 Skp2 Tex44 Stradb Nedd8 Mocs2 Ikzf3 Nr1d2 Spaca6 Nrg1 Atf7ip Tmem218 Klhl36 Tagln C2cd2 D630045J12Rik Zfp326 Cd164 Zbed6 Prdm5 Shld1 Sardh
Rgs4 Slc10a6 Ppp1r14c Paqr9 Tubb1 Atp8b2 Appbp2 Nelfcd Pde7a Znhit2 Dbn1 Hrc Grm7 Dnm3 Ccs Cdc42bpa Mgat4b Gpr6 Smad4 Gm10306 Dhx32 Sfi1 Pip4p1 Odr4 M6pr
Galr3 Dnajc5g Efemp1 Defb30 Tram2 Taf1b Ddx39a Sf3b2 Pgm5 Eif4ebp2 Spic Mtus1 Zbtb46 Fmo1 Kti12 Nfyb Cluh Rrp12 Herc6 Pigz Mettl17 Znhit3 Pcgf6 Ptprd Cfap410
Stx8 Npl Spag8 Dnajc7 Phldb3 Vrtn Rad51ap1 Rangrf Snai2 Brix1 Fancg Art1 Defb20 Mettl21a Lpar3 Slc26a9 Enah Grk2 Crlf1 Atxn7l2 Fam228b Crygs Tpp2 Kcnh1 Adamts2
Cmc1 Nr6a1 Hap1 Vgll2 Calu Ddr2 Slc32a1 Sh2d2a Dennd11 Myo1h Rac3 Ncstn Slc47a2 Zfp458 Hectd2 Clec3b Crxos Tas2r113 Cyp26a1 Muc4 Gpr27 Pigv Wdr19 Elavl2 Rps12
Cldn24 Mbp Slc66a2 Arl15 1700020A23Rik Naa20 Rin1 Fasl Ptges3 Klf4 Fam193a Pyy Pfas Cd6 Psma5 Mroh2a Creb3l4 Tmod1 Rac1 Krt16 Grid1 Pth1r Ap3b2 Il22ra1 Fbxo48
Tbxa2r Rab9 Tmie Cpped1 Sdhaf1 Zfyve27 Phlpp2 Ncam1 Mmd2 Mmp14 Thap4 Krt79 Ywhae Smarcd3 Abhd3 Nemp1 Dcbld2 Chmp1a Rpf2 Ttc39a Eif2b1 Slc4a3 Lactb2 Ublcp1 Sstr1
Ces2f Ppm1l Bend3 D930020B18Rik Pip5k1c Gorab Cpa1 Gltp Rhbdf2 Cyp2j12 Atp6ap2 Acad8 Abcf2 Wbp2nl Zfp318 Elovl7 Zfp120 Supt3 Fam174c Tecpr2 Sdcbp Runx1t1 Mall Bmpr1a Gnal
Akap5 Sfmbt2 Kansl1 Mgat3 Usp8 Tcea1 Nop9 Eef1a1 Tgfb1i1 Hgd Gsta4 Pdk3 Krtap11-1 Rnf111 Mtfr1l Cbx6 Gramd1b Zpbp2 Myo1d E030030I06Rik Vps35 Gscdt Cd300ld Golim4 Cyp4f15
Rnf14 Fhod3 Mpdz Orc4 Mitf Uqcc1 Macrod1 Leprotl1 Rnf139 Plxdc2 Aatf Gdpd4 Cd59b Ogfod2 Sugct Ttc7 Aloxe3 P3r3urf Zmym4 Nsfl1c Rtn4rl1 Atf4 Egfl7 Trem2 Serp2
Gper1 Map2k1 Frrs1l Stil Unc5d Ppy Klk1b9 Gpr39 Polg Cenpf Myl9 Grm1 Lig3 Septin11 Crebzf Vps4b Tomm22 Gm7324 Mmab Prss57 Lacc1 Stum Arrdc3 Lama4 Atp5po
Spdye4b Rtf2 Or10ak16 Aamdc Irx3 Osgep Iglon5 Bex3 Gm4131 Zswim4 Tm2d3 Os9 Msmb Bola3 Med19 Faf1 Dnase2a Map4k1 Ccdc150 Rwdd2b Cog1 Anxa4 Prr29 Nova1 Myom2
Crk Fetub Oas3 Sh3rf2 Cfap47 Pxylp1 Acad11 Dux Krtap10-31 Sdk2 Nr1h3 Grid2 BC034090 Ndufaf5 Ap2m1 Psmd14 Ola1 Zfp706 Ro60 Misp3 Tor1b Klk1 Brinp3 Nwd2 Asxl3
Fbl Casq2 Rdh8 Ppp4r3a Gpr61 Ppip5k2 Ampd1 Pbrm1 Lkaaear1 Prl3c1 Enpp4 Kctd12 Noc3l Taf1a Tbrg1 Lrrc46 9230112D13Rik Acsm3 Zfp575 Ldlr Ssrp1 Yars2 Elf1 Ado Zfp84
Cdk9 Coq6 Pnkp Qrich2 Mdm4 Ppfia4 Batf3 Hic2 Uqcrb Cmtm6 Usp12 Ccn4 Leng9 Lyzl6 Tmem106c Plxdc1 Dag1 Prdx2 Hcrtr2 Map4k2 Kansl2 Fmr1 Vipr1 Vkorc1l1 Lrp4
Ube2w Spef1l Wdr45 Sec14l2 Mpc2 Hspa12b Chfr Dlgap5 Wdr48 Slc45a4 Mob1b Ifih1 Lrit3 Esp8 Ik Trmt10a Syt12 Nfkb1 Gatm Mgrn1 Krt80 Tssk3 Fbxw9 Lancl3 Pi4kb
Lhx3 Ndufa9 Ank2 Vip Gnas Ccdc183 Ankrd23 Zfp687 Cnot8 Pigh Gas6 Gm11175 Ilkap Kcnh5 Brf2 Nenf H1f4 Atp2c1 Wnk1 Rbak Adcy3 Rbpms Lrrc28 Fut2 Aar2
Atad3a Slc12a4 Nherf2 Ubxn7 Btnl9 Gdpd3 Rpl18a Kcnb2 Scgb1b27 Kdm3b Macf1 Lgalslb Snurf Slc1a6 Prpf38a Clic6 Spire1 Spock1 Ndufaf6 Ell2 Zmym2 Slc35a4 Plpp6 Prkab2 Relch
Prmt2 Alkbh7 Lmtk3 Olfm4 Gpr85 Fcmr Krt5 Ddn Snx32 Hoxc9 Tmem135 Sart3 Cpeb1 Chrna9 Dmac2l Itch Grpel1 Ccnb1 Ccdc175 Krt81 Gpr18 Dll3 Vat1 Btbd16 Pex11a
Rnf183 Dmap1 Samd8 Cyp1b1 Prkca Cd82 Tmem120a Lhcgr Nectin4 Slc51b Adprm Psg16 Topbp1 Zer1 Zfp36 Ggt1 Fam222b Hyls1 Gtf2i Idh3a Aatk Thada Noxa1 Ccr10 Zfp874a
Qpctl Ints10 Itgb1 Wdr70 Ranbp9 Rab39a Atl2 Brip1 Itga10 Slc19a2 Birc3 Kcnj2 Prelid1 Ccr9 S1pr1 2310057M21Rik Rab11fip3 Pbx3 Mecr Xrcc2 Ltbr Cenpi T Mme Lifr
Ncf1 Angptl1 Arhgef16 Septin3 Nop10 Tspyl4 Lipt2 Ptpn9 Chrd Mthfsd Tcap Qtrt1 Ffar4 Zfp354c Eif4g2 Pla2r1 Ntf3 Adprh Spata33 Cdca8 Abt1 Pla2g4d Kntc1 2410002F23Rik Lrrc51
Psmc3ip Ccdc15 Amd1 Zdhhc4 Has2 Rpusd4 Prkar1a Bdnf Pten Zfp386 Mrps26 Prr30 Tbc1d22a Zc3h7a Fbxw4 Rassf7 Zfp658 Prkra Dpm3 Phf5a Tox2 Ebna1bp2 Prpf6 Necap1 Ctnnb1
Parp3 Aard Zkscan3 Smad1 Slc12a9 Tdp1 Daam1 Ndufb11b Wtip H2az2 Slc7a15 Abcb4 Mroh7 Tcf4 Brdt Qdpr C130073F10Rik Fchsd1 Pick1 Wdr33 1700012B07Rik Grtp1 Uimc1 Acat2 Wnt6
Dusp22 Cntnap5c Rnf145 Srd5a2 Ung Pcdhga4 Rufy2 Cfap299 Tmem116 Pde4b Ep400 Mef2c Gsn Adamts9 Gng2 Tmub2 Syt13 Tubb4b Morc2b Coprs Cplane1 Lrriq4 Brinp2 1700109H08Rik Pafah1b2
Lrrc24 P2ry1 Birc7 Gcnt1 Kin Paqr7 Gdpd2 Tmem201 Msl1 Selenov Mmd Sdr9c7 4930553M12Rik Cd93 Tpk1 Utp6 Hmx1 Clcn3 Nrdc Rasl11b Peli2 Zcchc7 Tmc3 Nptx1 Dnajb6
Snx16 Plekha2 Gm5142 Lyzl1 Zbtb7a Kazn Acp7 Klk11 Exoc3l2 Wdr95 Ube2q2 Ypel4 Hebp2 Agbl4 Sphkap Sh3gl2 Gpc4 Pdcd6ip Itfg2 Sestd1 Il15 Ush1c Ap3b1 Tmem44 Lrp12
Kcnc3 Clic4 Cryzl1 Tcof1 Bcs1l Gm13547 Alg12 Urah Nms Klk8 Map1a Helz2 Cntrob Trim30b A630001G21Rik 4921504E06Rik Ttll11 Epsti1 Cldn34d Rfx1 Tmem143 Sash1 Hoxc5 Socs3 Mospd3
Plpp3 Svbp Pagr1a Ints9 Neurod4 Scarf1 Esrra Arhgef26 Vpreb3 Ccr4 Rgs7 Abcg3 Mtif2 Sdsl Serpinb9g Mapk3 Scgb2b3 Zfp119b Trim32 Lzts3 Med12 Tpra1 Marchf8 Cdkl2 Nyap1
Tmed5 Pkp1 Slc24a4 Ccdc38 Cep290 Ankmy1 Clasp2 Rtf1 Setd7 Atp23 Cldn20 Sdad1 Fam13c Mafb Phf20l1 Syne1 Ice2 Neurl2 Ppme1 Casp2 Lysmd2 Lrrc75b Hcn2 Lsm11 Dbnl
Ncmap Tomt Ercc4 Mzb1 Ifitm2 Rreb1 Mrpl13 Cdca3 Mrpl14 Eif4b Trim72 Galnt14 Slc38a12 Klhl1 Mamdc4 Tbcc Atp8b1 Sash3 Ovol2 Cblc Hint3 Nr2e3 Gm43720 Immp2l Slc30a7
Zfp677 Irx5 Cep55 Ralgapb Wdr1 Tyw2 Pih1d1 Kdm1a Paics Defb42 Wdfy1 Plppr1 Vil1 Dner Prss21 Ttyh3 Stard5 Anapc16 Galnt18 Tcaf2 Lurap1 Sult2a1 Gnmt Plxna4 Parva
Ak4 Chrna7 Atp2c2 Slc10a4 S100b Cert1 Pdk2 Pkib Sprr2k Mcm8 Kcnip1 Etv2 Cnpy3 Mllt6 Vegfb Fam120b Pmpcb Dppa5a Gsdme Stk4 Hps3 Slc16a1 Ric1 Taar1 1700028J19Rik
Sfxn1 Adcy10 Iffo1 Bglap3 Glyr1 Hps6 Cyp2b10 Usp1 Nptx2 Gipc1 Arhgap23 Tchp Rhpn1 Ptgs2 Egflam Gmfg Nxpe3 D1Pas1 Slc2a1 Zmat4 Gpr83 Zfp462 Dnai4 Fastkd3 Zmynd8
Pcbp1 Pik3r4 Defb47 Pdcl Gltd3 Mapk10 Nol7 Akap8l Rbm33 Gga2 Mdfic2 Foxi3 4933427I04Rik Prep Sgca Ccer1 Cyb5d2 Arl6ip5 Gm28053 Knstrn Rps19 Xdh Haao Fer1l4 Ccp110
Ldah Nfx1 Clptm1 Grk1 Rps23rg1 Fgf21 Dnai3 Tspo2 Olfml2b Atg4d Or8s10 Fam167a Ago2 Kctd3 Efcab3 1700067P10Rik Slco4c1 Ly6m Fundc1 Usp28 Trp53i13 Npb Rcc1l Nfkbia Prr14l
Scn9a Ftsj1 Snx25 She Nbr1 Rtel1 Rgs14 Hmgcr Trmt5 Orc2 Plek Mrpl52 Baiap3 Tmem125 Kcnt2 Hnrnpa0 Hsd3b6 Kbtbd2 Rbm12 Eif3k Macrod2 Gramd2b Patl1 Frrs1 Tspo
Tmem45b Lgals8 Clptm1l Sema3a Spag6 Golga5 Mrpl3 Cpz Csnk1g3 Pcnx2 Mafg Ankar Fkbp2 Galnt12 Polr1b Samt3 Cdv3 Cnep1r1 Kif13b Tsc1 Amz1 Il1r1 Pigyl Pkd2l2 Slc23a1
Nrarp Camk2a Etfbkmt Sub1 Syndig1 Efcab8 En2 Hamp2 Kcnmb3 Zbtb4 Arl2 Crem Myl7 Bag3 Aldh1l1 Rgs11 Xrcc3 Sart1 Oxa1l Kmt2a Nbas Mx1 Nfat5 Thap12 Gpr137
Ano2 A430033K04Rik Dbh Zfp346 1700102P08Rik S100a1 Dyrk2 Hesx1 P3h2 Kdr Pias1 Ahctf1 Ran Skil Avpr1b Gan Mlc1 Slc22a6 Ccpg1 Taf3 Rpp25l Sft2d1 CK137956 Pcdh12 Ms4a15
Cdt1 Slc25a44 Mrpl10 Ubr7 Flnb Rsl24d1 Lce3e Cadps2 Arhgef17 Add3 Tfrc Parp11 Kcnd2 Piwil1 Vapa Ccl28 Bpifb2 Majin Cul7 Ilk Pou2af3 Zfp551 Nkiras1 Tmem256 Ctsf
Gins4 Emb Tmem131 Ebf2 Ankrd48 Fam229a Cyp2u1 Asf1a Tmem275 Rbbp8 Celf6 Efnb2 Pkn3 Npc2 Mfsd2b Pla2g7 Cfap184 4930535I16Rik Exo1 Emc1 Stim2 Adamts13 Dagla Fsd1 Map3k14
Tubd1 Pdzph1 Nol4 Tlx3 Oprk1 Zc3h8 Saxo5 Onecut2 Jmjd8 Adora2b Dera Gprc5a Arfgap2 Vtcn1 Mccc1 Ncln Cacna1s Cited2 Cacna1d Dnmt3a U2af1l4 Tpm3 Cdhr3 Xpa Bcl7c
Calca Tns2 Brd1 Gm11168 Abcc10 Arfip1 Arpc3 Penk Met Osbp2 Col3a1 Tbc1d32 Marchf4 Rtn4ip1 Gstt1 Anxa6 Kif7 Ltbp2 Gm7276 Cntnap3 Dnal4 Dnajc6 Eml3 Psg25 Tyw3
Ankef1 Wrap53 Ggh Coro2a Ermp1 Cdh12 Rbm19 Cyb5r1 Nudt22 Slfn3 Ube2d2a Lrrc4 Fuca2 Cd36 B3galt6 Tead2 Hykk Rassf8 Actr2 Psmb7 Lmntd1 Prok2 Rftn1 Clcn6 Cndp1
Cpap Ackr4 Gria3 Vkorc1 Epn2 Tbc1d17 Abce1 Selenok Rab8a Gucy2c Ckap5 Acaa1a Kdm7a Ube2e1 Kif26a Pip4k2b Tpm1 Zfp935 P2rx3 Lrrc55 Ociad2 Ints4 Ccnd1 Elmo2 Rgs8
Xpo5 Sec22a Frmd8 Ano5 Atp5mc3 Slc30a10 Lypd6b Slc20a1 Tmem200a Ankzf1 Ttc41 Ppia Cimap1d Lca5 Rbm15 Babam2 Tub Tlx2 Ssmem1 Krtap5-2 Slc25a27 Prm3 Ralb Arhgef39 Rpp30
Slc25a36 Gid8 Aldoa Drc10 Aldh1l2 Tmprss13 Lats1 Klhdc1 Ddx23 Fign Dazl Or9s15 Nfix Ufm1 Hapln3 Saxo2 Tmem115 Sema3c Atg9a Cyb561d1 Dcaf1 Apoc2 Rsu1 Tcp11l1 Lrba
Map2k2 Zbtb11 Pou4f2 Rpgr Cdc42ep1 Nprl2 Serping1 Piwil4 Fxyd1 Amdhd2 Chrna10 Ppp1r12a Atosb Med18 Actn3 Bace2 Dhcr24 Gsto2 Pym1 S100a14 Sgpp1 Unc13a Fut1 Skida1 Otulin
Tacr2 Ccdc12 Amhr2 Lrp3 Gm49342 Gfm2 Gpc6 Sult6b1 Kremen1 G2e3 Slc47a1 Golga4 Csdc2 Katnip Cnn1 Dexi Map3k4 Slc35a2 Sdc2 Mtcp1 Zfp119a 1700028K03Rik Herc4 Scamp4 Fam111a
Dbi Dsg1c Eprs1 Tm2d2 Timp4 Gm20695 Mymk Fabp12 Cep57 Il6st Nacc1 Adgrg5 Lrrc14b Ankrd2 Paqr3 Gpbp1 Brd7 Tmem212 Oxct1 Tacc3 Acadm Calb1 Gdf6 Csrnp2 Phospho2
Sugp1 Card9 Trp53inp2 Ino80c A130057D12Rik Unc5cl Fbf1 R3hdm1 Csgalnact1 Rffl Nrp2 Dhrs7 Gngt2 Igf2bp2 Iqsec3 Sall4 Pou5f2 Shd Ltf Chchd5 Vwa8 Inka2 Plekha4 Ces1f Sec63
Pde4a Krtap4-24 Ubap2l Prpf40b Abca3 Zfp521 Tmem123 Lbhd1 Maged1 Spata9 Pcdh8 Drp2 Hunk Lysmd1 Senp7 Rrp1b Amfr Pphln1 Cttnbp2nl Rasgef1b Siah1a Cd86 Cdc42 Tmem72 Pan3
Ctnna3 Katnal1 F2rl2 Spink2 Unc50 Rims2 Rnf24 Ier2 Sec23b Plec Ndc80 Erap1 Or5af2 Kdelr1 Uncx Elk1 Dpysl3 Ccdc30 Ccl3 Spin4 Vdr Onecut3 Erbb3 Satb1 H2ac23
Brca1 Slf2 Cibar1 Rasal2 Tgfb1 Nudcd3 Guk1 Pold3 Txndc5 Dipk1c Tmprss6 Tnfaip8l2 Ephx4 Ccdc127 Lin54 Pygm Slc2a9 Ssh3 Ace Entrep1 Dapk1 Chsy1 Cebpg Bptf L1cam
Sftpa1 Pds5a Cdadc1 Tes Dnaaf5 Apob Cyp2r1 Spring1 Dot1l Tspyl1 Foxj1 Vps54 Cep83 Mphosph9 Nelfa Nxph4 Lgals4 Map2k3 Ccdc85a Cpd Pdlim4 Ero1b Pnkd Cnot11 Rab11fip1
Fam222a Gtpbp1 Sbf2 Eci3 Tbpl2 Mrpl19 Cog4 Pigm Pacsin3 Fam72a Katna1 Nudt16 Rtkn2 Ppp1r15a Chka
